positive regulation of eating behavior
Canis lupus familiaris, Gene Ontology annotations

Any process that activates or increases the frequency, rate or extent of eating behavior.

Identifier: GO:1904000
Synonyms: positive regulation of eating behaviour; up regulation of eating behavior; up regulation of eating behaviour; up-regulation of eating behavior; up-regulation of eating behaviour; upregulation of eating behavior
Parent terms: is a regulation of eating behavior; is a positive regulation of feeding behavior
Regulates: positively regulates eating behavior
Aspect: biological process
Evidence codes: IEA electronic annotation

Genes annotated directly (1):
- OPN3 (opsin 3): involved in, IEA
